# GTEx SalivaryGland 20-29 vs 50-59

Organism: Homo sapiens
Source: Enrichr library GTEx Aging Signatures 2021
Set type: genes differentially expressed between older and younger samples
Resource: https://gtexportal.org/

Up-regulated or higher (250):
VN1R110P, H1-3, RMST, SCGN, TMEM229A, PPIAP52, PRR4, BHLHE22, HBD, SCNN1G, GRM8, ORM1, CPA2, PPP1R17, RNU2-63P, RYR3-DT, LINC02473, GPRC6A, ATP6V1G3, BNIP3P30, FSCN3, PTGS2, PTPRD-AS1, FAM177B, GACAT3,
PRR32, CLDN25, CIDEA, LOC285626, NXPH2, LGALS7B, HAPLN1, LINC02475, LINC01873, NXPH1, ANKRD20A17P, RPSAP72, SLC5A1, SLCO1B3, HSD11B2, IL12B, ANKUB1, DUXAP8, IFNE, IL21R-AS1, HSD52, ITLN1, GRID2, LINC01095, SNRPF-DT,
PRSS21, SCGB2A2, RHOXF1P1, LINC02082, MYCN, NR4A1AS, UGT3A1, RN7SL153P, TTC39C-AS1, ADCY8, PNLDC1, GAD2, OPRPN, B3GNT6, NR4A1, RPS17P1, TRAPPC3L, SMIM43, SLC5A7, SIK1, DPY19L2P4, OR2L13, TCL1A, PCDH8, LINC02829,
ITIH6, MFAP4, LINC01670, SLC6A3, XXYLT1-AS2, TNN, KCNJ4, LINC00491, CAMP, RN7SKP161, LINC01068, OR6E1P, GSTT2, LINC01267, LINC01250, CLEC4F, SEMG1, SLCO1B7, WFDC8, TFF2, MYOC, IFNG, LINC02458, ADCYAP1, CMA1,
LINC01844, RPL23AP3, LGSN, LOC100128325, RPL32P1, TFF1, METTL14-DT, LOC101929457, SLC7A10, LOC105375787, ANGPTL8, TMEM244, PSG4, GPR15, IGSF1, KCNK5, HBA2, LOC100506682, CYP1A1, CYP2A13, LINC01310, H1-4, BRINP2, NGB, RPS4XP3,
FOS, CT45A11P, OR5BT1P, PGM5-AS1, ALAS2, RPL7P28, TP53TG3D, LEF1-AS1, C18orf63, PROK2, KCNG4, GSTA5, RNASE8, SMIM33, PI3, C1orf87, LMO3, APOF, TFF3, FOXJ1, KLK1, IL19, MYCNOS, NKAIN3, MCHR1,
RNVU1-4, TBX22, SPINK8, ENTPD8, MIR31HG, CES5A, H2BC18, PKD1P2, FOSB, GABRA3, CD207, MAS1L, ANGPTL5, REG4, OR8G5, PRSS12, TTR, ASCL1, GLP1R, DSCAM-AS1, TMEM213, C8orf34, HORMAD2, CLEC18C, ATP6V0A4,
SLC7A3, RPL21P83, LINC01562, SMCO1, CTNNA1-AS1, FBP2, OR10Y1P, GP2, SPINK2, NRSN1, CRHR1, OR10A6, TPSD1, AADAC, LOC101927143, FGA, CPLX3, HBB, KCNB2, SCN1A, EIF1P4, HSD11B1-AS1, GAGE10, ENKUR, LINC00543,
SMR3A, WASIR2, MUC5B, MTRNR2L1, SLC26A4, LINC03040, ALG1L11P, LMAN1L, BPIFB6, FAM133A, NELL1, KC6, SLITRK3, KIR3DL2, HBA1, LINC01992, RFX6, NDST3, RIMS4, THNSL2, LOC105370401, CES1P1, G0S2, LIX1, CIDEC,
SLC18A1, CTXN3, LCN8, KCNMB2, C11orf16, SMIM32, RPL21P103, RAD17P1, STEAP2-AS1, CIMIP2C, HMGCS2, AADACP1, SMR3B, LOC440910, TBC1D3L, LOC102724428, LINC02331, EEF1GP5, NXNL1, C6orf58, LINC02671, EEF1A1P23, BPIFA1, PURPL, CYP2F1

Down-regulated or lower (250):
RN7SL138P, SPRR2A, ANKRD26P4, TOX4P1, ATG9B, RPS6P16, LINC02487, AMTN, UCA1, SACK1A, TRIML2, HOXC13-AS, GPR78, CNTF, COL22A1, CWH43, CSRP3, RFTN1P1, MYBPH, GPR15LG, YAP1P1, LINC01139, DPPA2P1, RUMY2, SH2D5,
PSG8, FABP5P3, ADGRF4, TRIM63, RPL7P50, MANCR, C10orf71, TRPC5OS, GSTM1, NKX2-5, SPRR2E, LINC02869, WTAPP1, SPIC, SECTM1, GXYLT1P5, RPTN, LCN6, AGBL1, CLDN34, KRT78, UROC1, LINC00442, FN1, LCN10,
USH1C, LINC02290, CDH16, SLC26A3, CLLU1, SNCAIP-AS3, SLC25A47, FOSL2-AS1, NENFP1, KPRP, EIF2AP4, ADAMTS14, GDF3, CHRNA1, PARM1-AS1, XAGE2, CSN3, LOC102724594, NEFM, TUBB3, LOC100132874, IL1RN, GDF5, LINC00160, LOC100507477,
ATP11A-AS1, LUCAT1, ALOXE3, SPRR1B, KRT83, TMPRSS11F, GS1-279B7.1, LILRA4, MMP7, FAM25A, MYF6, CLLU1-AS1, CLEC4E, CT69, DNMBP-AS1, LINC01606, SERPINA4, CD163, MMP23A, SPP1, IGFL1, ARGLU1-DT, LINC02915, LOC101928228, SPRR2D,
DDN, KRT4, SBSN, LCE3D, MMP3, C5orf47, OTOP3, ULBP1, HCN1, LGI3, HOXC13, OR7A5, LOC100421122, TMT1B, MIRLET7A1HG, ARPP21, CACNG4, A2ML1, SPRR1A, TRIM54, PPFIA1P1, SOCS3-DT, PSG9, TNFRSF12A, NIPAL4,
FETUB, IVL, TGM3, GPAA1P1, IRGC, SLC34A2, NPIPB15, TMPRSS11D, CRCT1, LOC105373780, BTNL3, BFSP2-AS1, IL36RN, ST13P19, CRNN, NTS, LINC01191, C5orf46, LINC00592, MYOG, MYPN, KCNK4, RGS20, TMPRSS11B, KRT13,
CLPSL2, KCNG2, LY6D, KRT38, CCL3L3, GNG13, ADAMTS6, C4BPA, LOC101929759, NKX1-2, PROM1, KRTAP5-AS1, SYT14, NRAP, ZFP57, SPRR3, MYLK3, ACAN, ANXA10, SCEL, HTR3A, GSDMC, HSPB3, TBC1D3D, TMIGD3,
ACTC1, HNF1B, IGF2BP3, OR10Q1, DDX55P1, RPL17P48, RNASE2, CLDN17, SDS, THBS1, HMGA2, LINC01028, RAET1L, IL36B, PADI1, S100A9, GSDMA, PLA2G4E-AS1, RPL11P1, G6PC2, NAP1L4P3, MMP1, LINC02186, PSORS1C2, HOXC10,
KRT16P3, CEP55, BTBD18, TBC1D3, ACTBL2, MMP12, STYXL2, FTLP10, SFRP5, SPINK7, ESM1, LYPD1, SERPINB4, DYNAP, XKR7, VTCN1, KLK5, RN7SL336P, MYH6, HMGA2-AS1, KRT3, WNT9B, TMPRSS11A, LINC01559, MLIP,
POTEG, MUC21, FTMT, ARHGEF35, ADAM29, TMPRSS11BNL, XIRP2, POSTN, RN7SL487P, LINC02177, STRIT1, PGLYRP3, CDH7, KRT76, DUX4L27, IL36A, LYPD2, LRRN4, UGT2A3, LOC103171574, RN7SL535P, MYH1, LINC01806, KRT18P48, ZBTB20-AS4
